Hypercholesterolaemia
Homo sapiens, miEAA, HMDD precursor

microRNAs (3):
- hsa-mir-33a
- hsa-mir-33b
- hsa-mir-491
